Transcription factor: ZNF639 (zinc finger protein 639)
Species: Homo sapiens
Database: ChEA3 tissue library, skin
Content: genes co-expressed with the factor in samples of this tissue

Co-expressed genes (300):
ZNF556, C5AR2, SAG, RP11-307A17.2, SLC35E3, ZBTB8B, AP4S1, ZNF793, CA5A, KLB, MPLKIP, ZNF844, RP11-286N22.8, FAM221A, ZNF383, ZNF766, METTL2B, SSTR2, EPC1, ACBD7, LRRC57, ETF1P2, FRRS1L, ZNF665, ZNF674,
MCF2L2, CEP76, ZNF382, CDKL5, KIR3DX1, RPS6KA5, ZNF8, NIBAN3, HYPK, ZNF765, OLA1P3, RASGRP3, ZFP14, ZBTB8A, RP5-1000K24.2, GEMIN6, C4orf36, ZNF708, RP11-393I2.2, TMEM236, HAMP, MTFMT, HCAR1, NAV3, MBD5,
NPFFR1, FCAR, PAPOLB, SLC35A3, DACT3, GALR1, GLIPR1L2, KLHL33, L2HGDH, TSLIG3C, ZBTB25, USP8, CHST6, MTO1, MRPS17P1, EYS, TPTE2P2, TOGARAM2, ZNF557, PTGES3L, PRR19, MED28, ZNF347, TMEM192, GTF2H2,
KCNA7, A1BG, ZNF713, HDIP1, ZNF829, CGAS, ESCO2, TBC1D31, RUFY2, CFAP92, CHRNA7, SIM2, NCMAP, MYT1L, CDC20B, FAM227A, RP11-586D19.1, LYRM7, CRX, WHAMMP2, SPIB, CEP43, PDE12, F2RL3, NKAP,
SLC60A2, DNTTIP2, ZC3H8, TRIM73, TMEM213, FAM133B, FEZ2, SLC28A2, LRCH3, XPNPEP3, ABRAXAS1, ZNF724, CTCFL, THAP6, GOSR1, ZNF850, NOL9, CTRC, NALF1, AKAP5, HERC2P8, ZNF891, CNKSR3, RP11-153M7.3, RP11-44F14.1,
SV2C, ZNF329, PPP5D1P, ZNF101, AFG2A, DNAJB7, MEFV, ZNF788P, SEPTIN14, XKR9, ASB18, FAM161A, NUGGC, TYW5, PLEKHD1, HERC2P5, ZNF506, ORC6, PCNX4, PTCHD1, RNF115, SLC25A16, ZNF774, ZNF280C, AK3P5,
AP004289.2, DDX18, SVOP, KIF6, CHAF1B, TCF23, ADAMTSL3, MOBP, MORN3, HACE1, DDX52, AGO3, PDE6A, C2orf81, AC073065.3, PTGR2, RP11-644F5.10, PEX26, MTCO1P29, UBE2Q2P1, RP11-169L17.3, MRO, SCIMP, CATSPERG, MED17,
SCAI, NLRP12, ZKSCAN3, CCDC150, YAF2, MGAT4C, ORC4, ZNF726, EFCAB11, SLC26A8, SLC14A2, RPP14, METTL21A, HAUS3, RIMS2, SPC25, RP11-583F2.1, RP1-131F15.2, ZNF554, ABHD18, SFXN2, PDE4C, ABHD1, TMEM266, KLRD1,
GCFC2, SHPRH, CFAP97D1, ZNF264, TMEM78, BCL2L14, PPIP5K2, C15orf40, ZC3H14, HINFP, SLC36A2, PGM5P2, PKD1L2, GABPB1, PCDHA4, ZNF26, CEP135, ZNF19, ZNF169, CTD-2521M24.4, CACNG8, OPHN1, AC110926.4, INPP5B, RGR,
ANKRD62, LRRC74B, ZCCHC8, ASB3, GSG1, FFAR4, ATP1A4, ADH4, P2RX5-TAX1BP3, OLA1P2, AC005752.10, ST8SIA5, AS3MT, CYSLTR1, DZANK1, SMIM31, SLC52A1, ADGRD2, KCNB1, CLNK, IZUMO2, BNIP3P8, ZNF620, WDR31, C2orf92,
NUCLEOLINP1, C4BPB, ORAI2, ZNF431, NR5A2, POLR1G, CEACAM22P, BCL2L15, EML6, ODCP, LRIG2, RP11-124D2.7, IL12RB1, GTF2IRD2, RSBN1L, ANKLE1, SULT2A1, EID3, ADGRG2, TERB1, CATSPERB, LRP2BP, NKAPD1, COX18, RP4-701O16.5,
ZNF587, MTX3, EFHC1, RNF125, TMC2, NUDCD2, MRPL42, OR51E2, CCDC90B, CRYBB2P1, LINC02898, UNC13C, THAP5, GPALPP1, CTC-281F24.3, ATCAY, ZNF430, CHIC1, DRAXIN, CDH7, YWHAQP5, TSSC2, ATP6V0A2, ACSM2B, PABIR3
